# Tshz3 (teashirt zinc finger family member 3)

Organism: Mus musculus
Source: TFLink, small-scale evidence

Targets (1):
- Myog (myogenin): inferred by curator [TRRUST]; PMID 21543328, 29087512
